# BRAZILEIN

Organism: Homo sapiens
Source: Probes & Drugs

Targets (9):
- FBXO3 (F-box protein 3): biochemical pActivity 4.65
- FFP: biochemical pActivity 4.5
- HPGD (15-hydroxyprostaglandin dehydrogenase): biochemical pActivity 4.95
- KDM4E (lysine demethylase 4E): biochemical pActivity 4.8
- KMT2A (lysine methyltransferase 2A): biochemical pActivity 4.55
- MAPT (microtubule associated protein tau): biochemical pActivity 5.05
- MEN1 (menin 1): biochemical pActivity 4.55
- RECQL (RecQ like helicase): biochemical pActivity 4.7
- TDP1 (tyrosyl-DNA phosphodiesterase 1): biochemical pActivity 5.7
